Organism: Homo sapiens
Source: Gene Ontology annotations
Aspect: biological process
Evidence codes: IBA biological aspect of ancestor; IDA direct assay; IEA electronic annotation; IMP mutant phenotype; ISS sequence or structural similarity; NAS non-traceable author statement

Genes annotated directly (14):
- CHST8 (carbohydrate sulfotransferase 8): involved in, IDA PMID:10988300; IBA
- GAL3ST3 (galactose-3-O-sulfotransferase 3): involved in, NAS PMID:11356829
- FOXL1 (forkhead box L1): involved in, ISS
- CHST9 (carbohydrate sulfotransferase 9): involved in, ISS; IBA
- XYLT1 (xylosyltransferase 1): involved in, IDA PMID:11087729; IEA
- B3GALT6 (beta-1,3-galactosyltransferase 6): involved in, IMP PMID:29443383
- XYLT2 (xylosyltransferase 2): involved in, IEA
- CSGALNACT2 (chondroitin sulfate N-acetylgalactosaminyltransferase 2): involved in, IDA PMID:11788602
- CANT1 (calcium activated nucleotidase 1): involved in, IMP PMID:22539336; IBA
- CSGALNACT1 (chondroitin sulfate N-acetylgalactosaminyltransferase 1): involved in, ISS PMID:11788602
- GAL3ST4 (galactose-3-O-sulfotransferase 4): involved in, NAS PMID:11333265
- BMPR2 (bone morphogenetic protein receptor type 2): involved in, ISS
- BMPR1B (bone morphogenetic protein receptor type 1B): involved in, ISS
- IGF1 (insulin like growth factor 1): involved in, IDA PMID:12746903; IMP (part of articular chondrocyte) PMID:9564845

Genes annotated directly: involved in, IBA (6):
B4GALT7, CHST10, CHST11, CHST12, FAM20B, CHST13

Further genes annotated to more specific terms (54):
B3GAT1, B3GAT2, B3GAT3, B3GNT2, B3GNT3, B3GNT4, B3GNT7, B4GALT4, B4GAT1, CHPF, CHPF2, CHST1, CHST14, CHST15, CHST2, CHST3, CHST5, CHST6, CHST7, CHSY1, CHSY3, DSE, DSEL, EXT1, EXT2,
EXTL1, EXTL2, EXTL3, GLCE, HS2ST1, HS3ST1, HS3ST2, HS3ST3A1, HS3ST3B1, HS3ST4, HS3ST5, HS3ST6, HS6ST1, HS6ST2, HS6ST3, NDST1, NDST2, NDST3, NDST4, PXYLP1, SLC35B2, SLC35D2, ST3GAL1, ST3GAL2, ST3GAL3,
ST3GAL4, ST3GAL6, UGDH, UST

GO term: proteoglycan biosynthetic process
The chemical reactions and pathways resulting in the formation of proteoglycans, any glycoprotein in which the carbohydrate units are glycosaminoglycans.
Identifier: GO:0030166
Synonyms: proteoglycan anabolism; proteoglycan biosynthesis; proteoglycan formation; proteoglycan synthesis
Parent terms: is a proteoglycan metabolic process; is a glycoprotein biosynthetic process
Child terms with annotated genes: heparan sulfate proteoglycan biosynthetic process (30); keratan sulfate proteoglycan biosynthetic process (16); chondroitin sulfate proteoglycan biosynthetic process (24); dermatan sulfate proteoglycan biosynthetic process (13)
